Transcription factor: ETV5 (ETS variant transcription factor 5)
Species: Homo sapiens
Database: ChEA3 tissue library, lung
Content: genes co-expressed with the factor in samples of this tissue

Co-expressed genes (300):
MEOX2, FREM2, RSPO2, YAP1, PTPRD, WNT2, LIFR, APLNR, COL21A1, FGFR2, AXIN2, NHSL1, NRP2, ADCY8, SMARCA5, WIF1, GDF10, TRPC3, PIEZO2, RP11-443I9.1, EDNRA, HNRNPA1P63, FREM1, TMEM132C, SFTA3,
PSMA6P2, AC016700.4, GATA5, ITGA8, ZNF300P1, TRMT112P6, GATA6, NREP, RPS4XP1, ADGRL2, OR6R2P, GPC3, SPRY4, TBX4, RASL12, BMP5, PTH1R, ZBED8, ETV1, PRDM6, BMP3, HECTD2, PEX1, ANP32BP1, DBI,
FAM162B, MECOM, TMEM245, ZNF619, GAB1, SULT1E1, ZNRF3, PEG3, SLC30A6, SCARB2, GUCY1A2, TCF21, CTD-2186M15.1, CNTN3, PRSS35, AL360294.1, NAALAD2, PPP1R3C, PTPN13, CCNI, TGFB3, GFRA2, FAT4, SETP3, SLC25A27,
PLAGL1, RBFOX2, PLPPR1, HHIP, NYNRIN, CCDC68, LRATD1, FAM184A, RP4-725G10.3, PLP1, FZD1, LGI3, PPP2CB, MFSD2A, ATP11A, ADH1B, DDX17, LAMP3, STAG3L2, CTDSP2, ZNF423, SLC4A4, USP51, AGTR1, KIDINS220,
MTARC2, PLA2G4F, ZNF711, SNX25, PIP4K2B, EFNB2, AC006978.6, EMID1, CDO1, CACNA2D2, ENPEP, NKD1, RGS7BP, NOTUM, ASAP3, HBG2, GSTA4, TPT1, SLIT2, PLPPR4, CABLES1, SMARCA1, EIF3E, LRRC36, UNC5C,
CRTAC1, UBP1, FOXP4, DLC1, IRX5, SCN7A, ZMYND11, CLDN18, NALF1, EPB41L2, DACH1, ADGRB3, FERMT2, SLC26A9, SELENBP1, KDR, ACADL, ROR1, LAMB2, KIAA0408, SFTPD, HSD17B4, SEPTIN10, ACSS3, CYYR1,
TOP2B, ZNF608, SLC46A2, UBTD2, CENPA, ELAPOR2, ZNF704, ZCCHC14, RPL22, TMTC2, NPC2, EDNRB, EDN3, SOX5, SPIN1, STAB2, TRIL, CACHD1, SPECC1L, ANKRD50, AADAT, DESI2, PID1, PLEKHH2, ARHGEF2,
CADPS2, TLE2, PCDH12, COL6A6, PABPC4L, SAMD11, ABCA8, ABCA3, SDC4, THSD1, PBX2, THRA, NDNF, ADGRF5, BMPER, RASGRF1, TIA1, UNC13B, RCOR1, LZTFL1, SLC25A36, TMEM63B, CTNND1, SETP22, PHF2,
NAPSA, CGNL1, PTPRG, HPRT1, APLP2, SPRED1, ROBO2, AHCYL2, ADD1, RNF145, NDN, GPRASP2, SFTPA1, COLEC12, ST13, RP11-745O10.4, SHC3, CASD1, FOXA2, ADAMTS15, HS2ST1, ZFYVE9, EIF3L, MYO1B, PIK3C2G,
FHDC1, RP11-203P23.2, TMPRSS2, ARHGAP31, PRDM16, CD93, IRF2BP2, A2M, KCNJ8, FHOD1, MID1IP1, RPS3A, NEO1, PPP1R26, LYVE1, AP4S1, SFTPC, KCTD12, SLC10A2, NTN4, SELENOP, DPY19L4, RBPMS, TJP1, CPB2,
WWC2, CFTR, PTPN21, GPD1L, EPB41L5, KANK2, HNRNPA1, EPHA4, NID1, KTN1, TBCEL, RABGAP1, CHST2, KLHDC10, SP1, HLF, OCA2, APP, TSPAN12, DYRK1A, PARM1, MLPH, ZDHHC7, TBX5, PKD1P6,
CTSH, SLC25A23, DPYSL2, STOX2, DDAH1, ZBED3, TMEM125, IRX2, SPRED2, TIMM10B, ARHGAP28, CLCN5, FBN3, SPEN, AKAP11, ANKRD46, SNX30, SEMA6D, UBE2E1, SFTPA2, ZNF436, NBR1, SLC34A2, WSB1, HAS3
